GO term: bicarbonate transmembrane transporter activity
Species: Bos taurus
Database: Gene Ontology annotations
Description: Enables the transfer of bicarbonate from one side of a membrane to the other. Bicarbonate is the hydrogencarbonate ion, HCO3-.
Identifier: GO:0015106
Synonyms: hydrogencarbonate transmembrane transporter activity
Parent terms: is a transmembrane transporter activity
Child terms with annotated genes: monoatomic cation:bicarbonate symporter activity (11); bicarbonate:monoatomic anion antiporter activity (13); bicarbonate channel activity (2)
Aspect: molecular function
Evidence codes: IBA biological aspect of ancestor; IEA electronic annotation; ISS sequence or structural similarity

Genes annotated directly (2):
- CFTR (CF transmembrane conductance regulator): enables, ISS
- SLC26A10 (solute carrier family 26 member 10): enables, IBA

Genes annotated directly: enables, IEA (6):
- SLC26A3 (solute carrier family 26 member 3)
- SLC26A7 (solute carrier family 26 member 7)
- SLC4A1 (solute carrier family 4 member 1)
- SLC4A11 (solute carrier family 4 member 11)
- SLC4A7 (solute carrier family 4 member 7)
- SLC4A8 (solute carrier family 4 member 8)

Further genes annotated to more specific terms (18):
- SLC39A6 (solute carrier family 39 member 6)
- SLC26A8 (solute carrier family 26 member 8)
- SLC26A2 (solute carrier family 26 member 2)
- SLC4A3 (solute carrier family 4 member 3)
- SLC4A2 (solute carrier family 4 member 2)
- SLC39A14 (solute carrier family 39 member 14)
- SLC4A5 (solute carrier family 4 member 5)
- BEST4 (bestrophin 4)
- SLC26A4 (solute carrier family 26 member 4)
- SLC39A12 (solute carrier family 39 member 12)
- SLC4A10 (solute carrier family 4 member 10)
- SLC4A4 (solute carrier family 4 member 4)
- BEST2 (bestrophin 2)
- SLC26A5 (solute carrier family 26 member 5)
- SLC4A9 (solute carrier family 4 member 9)
- SLC39A4 (solute carrier family 39 member 4)
- SLC39A8 (solute carrier family 39 member 8)
- SLC26A11 (solute carrier family 26 member 11)
